Organism: Homo sapiens
Source: CellMarker 2.0
Tissue: Cervix
Condition: Cervical squamous cell carcinoma

Marker genes (1):
- SOX2 (SRY-box transcription factor 2): review (PMID 34880227)

Cell type: cervical squamous cell, Cervix, Cervical squamous cell carcinoma
Papers: A predominant enhancer co-amplified with the SOX3 oncogene is necessary and sufficient for its expression in squamous cancer. Nature communications 2021 (PMID 34880227)
